# SMARCB1 (SWI/SNF related BAF chromatin remodeling complex subunit B1)

Organism: Homo sapiens
Source: RegNetwork

Targets (294):
TACC2, H2AC15, HIRA, ANKRD30BL, MYO16, H2BC8, HNRNPR, FZR1, KMT2E, CLIC1, PRAME, ALDOA, GPR132, ZNF280B, SNORD29, GPR162, PPIL2, SNORD76, TAF12, ABL1, SNORD77, KLF1, SNORD34, SNORD22, PTK6,
H4C2, SLC50A1, SNORD12C, ITGB1BP1, GOLPH3, ELOVL2, USP20, LAMA5, EBI3, PRDX2, NDRG1, H2AC14, H2BC4, SNORA4, FABP3, DNAJB4, H2AC21, ZBTB35, SNORD26, RELB, SNORD32A, SNORD72, ZBTB37, H2BC21, SNORD35A,
CA5A, ALDH3B1, RPL37, PRAME-AS, EDN1, WDR74, ZNF595, NIBAN2, SNORD12B, LMNA, UBASH3A, H2BC15, SNORD100, SEMA4A, TRMT2A, SNORD30, CD4, MECP2, RIPOR3, SNHG1, HVCN1, SNORA62, SDF2L1, LINC00910, SLC2A5,
MAPK1, ZFP36, BRCA1, RAB36, SNORD28, H2AC4, SNORD25, MRPS18B, EIF4A2, SLC4A8, SNORD81, FLOT1, MGAT1, CRKL, IER2, TPTEP1, MAT2A, DLK1, SNORD60, SNORD80, H3C6, C1R, ROCK1P1, CEP95, PPP1R15A,
SLC39A5, H3C10, STX5, SNORD33, H4C11, RNU4ATAC, TUBA1C, SCN8A, EEF1A1, PPP1CC, H4C12, PPP1R14B, SNORD44, H3-3B, NUSAP1, SNHG32, KMT2E-AS1, DDX5, SORT1, CDC45, TMEM255B, C12orf57, HNRNPA1, RSPH14, CD53,
GAS5, SNORA63, YEATS4, TSPOAP1, UBE2L3, H2BC14, THAP7, SBSN, CBX3, CCDC116, ZC3H12A, TNFRSF12A, H2AC12, NBPF1, SNORD52, RPS12, TEKTIP1, SRSF7, MEIOB, CIRBP, DGCR8, SNORD12, H2BC7, SNORA6, STX10,
SLC3A2, SMARCB1, PPP1R10, LY86, SLC35B2, MRPL40, H2BC5, ZFAS1, FKBP2, H1-2, UBAC1, GCHFR, SNORD50B, SNORD31, SNORD27, COMT, AHNAK, ID1, SNORD48, CTCFL, HOXC10, TP53, ALDOC, PDE4DIP, H4C5,
SNORD79, MALAT1, S100A6, NEAT1, RPSA, HLF, FTH1, KRTDAP, FAM78A, CIRBP-AS1, ZNF718, ERBB3, NUP214, NALF1, H2BC13, CD7, GBA1LP, H2AC20, H2AC11, SNHG3, CDKN2A, H3C2, SNORD101, H2AC6, UNK,
HSPA5, SULT2A1, TRAF7, H2AC17, TUBB4B, RCC1, H2BC17, RB1, H2BC12, MIDN, GP1BB, CBX5, SNORD2, H4C1, SNORD78, RAB26, LRPPRC, DCTN5, NUDT1, BCR, SNORD74, SMARCA4, H2BC11, SNORD50A, H2AC8,
H3C4, H2AC13, DYNC1H1, POLG2, RNU11, SNAP29, ETFB, FNBP1, JUNB, HNRNPA2B1, PHF19, H4C9, NTRK1, HCFC1R1, IER3, SIK1, MFSD12, NOP53, ELF3, NR4A1, ZNF280A, H1-4, H2AC7, LSR, MYC,
BHLHE40, PHPT1, XPO1, THAP7-AS1, PI4KA, TUBGCP2, CD44, ACTG1, MAFK, SNORA33, FXYD3, ANXA2, THOC6, CPN2, NR3C1, UBQLN4, H3C12, SNHG5, UBC, HSPA1B, TXNRD2, SNORA81, PALB2, DDAH2, HSP90AB1,
GAPDH, SDE2, SRC, SNORD47, H4C4, YDJC, PTPN7, ACTB, HNRNPA1P10, ISM2, NOTUM, SNORD75, PTPN6, DDIT4, HEPACAM, TPM4, RANBP1, CEBPB, ZNFX1
